Set: PUP2
Species: Saccharomyces cerevisiae
Database: YeastEnrichr library PPI Hubs BioGRID 2018
Set type: interaction partners of the named gene

Genes (57):
- ATG13 (serine/threonine protein kinase regulatory subunit ATG13)
- BFR1 (Bfr1p)
- BRE5 (Bre5p)
- CAF40 (CCR4-NOT core subunit CAF40)
- CIN8 (kinesin motor protein CIN8)
- CMD1 (calmodulin)
- CMR1 (Cmr1p)
- CSE4 (centromeric DNA-binding histone H3-like protein CSE4)
- DHH1 (DExD/H-box ATP-dependent RNA helicase DHH1)
- ECM29 (Ecm29p)
- ESS1 (peptidylprolyl isomerase ESS1)
- FUB1 (Fub1p)
- GIS2 (mRNA-binding translational activator GIS2)
- HHT1 (histone H3)
- HHT2 (histone H3)
- INO80 (chromatin-remodeling ATPase INO80)
- IRC25 (Irc25p)
- MMS22 (Mms22p)
- MOT2 (CCR4-NOT core ubiquitin-protein ligase subunit MOT2)
- NAB2 (mRNA-binding protein NAB2)
- PMP1 (proteolipid ATPase)
- POC4 (Poc4p)
- PPH22 (phosphoprotein phosphatase 2A catalytic subunit PPH22)
- PRE1 (proteasome core particle subunit beta 4)
- PRE10 (proteasome core particle subunit alpha 7)
- PRE2 (proteasome core particle subunit beta 5)
- PRE3 (proteasome core particle subunit beta 1)
- PRE4 (proteasome core particle subunit beta 7)
- PRE5 (proteasome core particle subunit alpha 6)
- PRE6 (proteasome core particle subunit alpha 4)
- PRE7 (proteasome core particle subunit beta 6)
- PRE8 (proteasome core particle subunit alpha 2)
- PRE9 (proteasome core particle subunit alpha 3)
- PTC7 (type 2C protein phosphatase PTC7)
- PTK2 (protein kinase PTK2)
- PUP1 (proteasome core particle subunit beta 2)
- RPN1 (proteasome regulatory particle base subunit RPN1)
- RPN11 (proteasome regulatory particle lid subunit RPN11)
- RPN2 (proteasome regulatory particle base subunit RPN2)
- RPN5 (proteasome regulatory particle lid subunit RPN5)
- RPN8 (proteasome regulatory particle lid subunit RPN8)
- RPT1 (proteasome regulatory particle base subunit RPT1)
- RPT5 (proteasome regulatory particle base subunit RPT5)
- RVB1 (RuvB family ATP-dependent DNA helicase pontin)
- RVB2 (RuvB family ATP-dependent DNA helicase reptin)
- SAM50 (SAM complex subunit SAM50)
- SBP1 (Sbp1p)
- SCL1 (proteasome core particle subunit alpha 1)
- SGF29 (Sgf29p)
- SPB4 (ATP-dependent RNA helicase SPB4)
- SPP2 (spliceosome ATPase-activating subunit SPP2)
- TIF4631 (translation initiation factor eIF4G)
- TOM1 (E3 ubiquitin-protein ligase TOM1)
- UBC
- UMP1 (Ump1p)
- URB1 (Urb1p)
- VAM6 (Vam6p)
